Organism: Homo sapiens
Source: miEAA, NPInter mature

microRNAs (19):
- hsa-miR-130a-3p
- hsa-miR-503-3p
- hsa-miR-149-3p
- hsa-miR-195-3p
- hsa-miR-15b-5p
- hsa-miR-497-3p
- hsa-miR-16-1-3p
- hsa-miR-296-3p
- hsa-miR-23b-3p
- hsa-miR-299-3p
- hsa-miR-23c
- hsa-miR-424-5p
- hsa-miR-582-3p
- hsa-miR-3064-3p
- hsa-miR-6504-3p
- hsa-miR-129-5p
- hsa-miR-33b-3p
- hsa-miR-23a-3p
- hsa-miR-33a-3p

microRNA set: NONHSAG010521
